# developmental and epileptic encephalopathy 25

Organism: Mus musculus
Source: Alliance of Genome Resources disease annotations
Evidence codes: IEA electronic annotation

A developmental and epileptic encephalopathy characterized by onset in early infancy of refractory seizures, global developmental delay with intellectual disability, persistent neurologic symptoms, and dental anomalies that has material basis in homozygous or compound heterozygous mutation in the SLC13A5 gene on chromosome 17p13.

Associated genes (1):
- Slc13a5 (solute carrier family 13 (sodium-dependent citrate transporter), member 5): implicated via orthology, IEA based on SLC13A5 (Hsa)

Identifier: DOID:0080453
Synonyms: DEE25; developmental and epileptic encephalopathy 25 with amelogenesis imperfecta; early infantile epileptic encephalopathy 25; early infantile epileptic encephalopathy 25 with amelogenesis imperfecta; EIEE25; SLC13A5 citrate transporter disorder
Parent terms: is a early infantile epileptic encephalopathy; is a autosomal recessive disease; is a developmental and epileptic encephalopathy
